Disease: Childhood-onset hypophosphatasia
Species: Homo sapiens
Database: Orphanet rare diseases and associated genes
Description: A rare, moderate form of hypophosphatasia (HPP) characterized by onset after six months of age and widely variable clinical features from low bone mineral density for age, to unexplained fractures, skeletal deformities, and rickets with short stature and waddling gait.
Identifier: ORPHA:247667
Parent terms: is a Syndromic craniosynostosis; is a Hypophosphatasia; is a Rare disease with odontological manifestation

Associated genes (1):
- ALPL (alkaline phosphatase, biomineralization associated): disease-causing germline mutation(s) (loss of function), PMID:10737975 PMID:17916236 PMID:20301329
